Disease: capillary hemangioma
Species: Saccharomyces cerevisiae S288C
Database: Alliance of Genome Resources disease annotations
Description: A hemangioma that is characterized by the presence of capillary-sized vascular channels without prominent epithelioid endothelial cells.
Identifier: DOID:2725
Synonyms: capillary haemangioma; capillary hemangiomas; cellular hemangioma of infancy; congenital vascular hamartoma; congenital vascular naevus; infantile hemangioma
Parent terms: is a bone benign neoplasm; is a capillary disease; is a hemangioma; is a orbital disease
Child terms with annotated genes: pulmonary venoocclusive disease 2 (1)
Evidence codes: IEA electronic annotation

Associated genes (2):
- VVS1 (Vvs1p): marker via orthology, IEA based on SLC2A1 (Hsa)
- VPS73 (putative sugar transporter): marker via orthology, IEA based on SLC2A1 (Hsa)

Further genes annotated to more specific terms (1):
GCN2
